Organism: Homo sapiens
Source: Harmonizome dataset NURSA Protein Complexes
Set type: protein complex
Association: protein-protein complex associations by identification of protein in complex recovered using IP-MS
Measurement: protein complex by immuno-precipitation followed by mass spectrometry

Genes (247):
DNAJA2, RBBP7, SETMAR, FKBP15, IQGAP1, SEPTIN2, ELOA, DST, ZBTB44, LAMA3, EIF4A3, IRX4, SMARCC2, FIP1L1, RUVBL1, TCOF1, PABPC3, RBBP5, HMG20B, NUP155, FRMPD4, COIL, HSPA4, ACTB, ELF1,
PRPF8, CBX8, TUBB6, RBMXL1, MYG1, PLA2G4A, RPA1, KAT14, OCRL, ZNF326, SMARCB1, ELAVL1, PPP1CB, PTBP2, PRPF6, HSPA1B, EIF4A1, RPRD2, HNRNPR, WTAP, TAGLN2, TAF10, ZC3H11A, GCN1, KIFC1,
ABCF2, FUBP1, PRMT5, CKAP5, HSP90AA1, HSPA1A, HSPD1, HNRNPA0, CCAR2, FOCAD, INTS1, EXOSC4, HNRNPK, RBM14, ABCF3, CIZ1, QKI, RPL14, NF2, MAD1L1, COPB1, ANLN, SEPTIN9, SLFN5, MSH6,
FANCI, KDM1A, TOP2A, SEC16A, YBX1, TOP1, DIAPH1, SF3A1, EMSY, PRKDC, MTREX, TUBA1B, VCAN, CDC5L, RFC4, HSPA6, YEATS2, DNM1L, TUBA4A, HNRNPU, U2AF1, ZBTB45, MTA3, HDAC1, SYMPK,
MATR3, SCAF8, LAS1L, HNRNPL, HSPB1, PIAS2, CLTC, IPO5, HSP90AB1, CD300LG, TUBB2A, TUBA3E, FASN, NUCLEOLIN, NACC1, TUBB3, CDK2, DLG4, NAT10, BBX, TUBB, NMNAT1, POLR1A, PKP3, GALNT10,
RCOR1, RFC5, INTS6L, UBC, SNRPB, DDX19A, HCFC1, DNAJA1, CLASP1, ZNF395, CDK9, UBAP2L, NUMA1, NCBP1, WRNIP1, TNPO1, XRCC1, GAPDH, BANP, PCBP2, KHSRP, OXSR1, CCT3, LIG3, DSP,
FLNA, NIBAN2, RUVBL2, KIF14, CRYBB1, ELF2, CPSF1, LARP7, CHTOP, DDX39A, LMNA, TUBA1C, VIM, TBC1D5, DDX17, ACTL6A, DDX5, BAG3, XRCC6, ACOT7, TFG, GTF3C5, POLR1C, NOLC1, BLM,
RPL7, PCBP1, VPS53, RFC3, PSMD12, EEF1A1, CCT8, KPNB1, NUP107, POLDIP3, HSD17B4, WDR5, PBRM1, KASH5, HNRNPM, PARP1, SMC4, DCD, IARS1, RFC2, XPO1, NDRG1, SMC3, RPLP0, POLR2E,
KIF2C, SLX9, SLIRP, TLE3, GTF3C3, NOP56, TUBB4B, RPL8, RBM39, HELLS, GBF1, CLASP2, TRIP13, HNRNPF, ZZZ3, SMARCA5, GTF2I, NEK9, CNOT1, RANGAP1, RPS8, RBBP4, HSPA5, HSPA2, RBM25,
EXOSC10, TP53BP1, MKI67, TRIM28, PHLDB2, RPS4X, ANXA2, GATAD2B, NELFB, TAF6, HSPA8, TOP2B, DDX21, RPL7A, POLR1E, MAGED2, SNRNP200, USP28, PFKP, FHL3, AAR2, TARDBP

Set: BL759 (BANP)
